Transcription factor: RBBP4 (RB binding protein 4, chromatin remodeling factor)
Species: Homo sapiens
Database: TransmiR v3, ChIP-seq

Level 1: binding at a predicted promoter (93):
- hsa-mir-6724-1
- hsa-mir-1205
- hsa-mir-4425
- hsa-mir-5188
- hsa-mir-759
- hsa-mir-1225
- hsa-mir-4745
- hsa-mir-3184
- hsa-mir-4644
- hsa-mir-657
- hsa-mir-3179-3
- hsa-mir-1180
- hsa-mir-5194
- hsa-mir-1204
- hsa-mir-4465
- hsa-mir-1302-10
- hsa-mir-3913-1
- hsa-mir-4738
- hsa-mir-548ag-2
- hsa-mir-3675
- hsa-mir-7-3
- hsa-mir-615
- hsa-mir-4746
- hsa-mir-3135b
- hsa-mir-1250
- hsa-mir-548n
- hsa-mir-1302-3
- hsa-mir-4531
- hsa-mir-10401
- hsa-mir-6073
- hsa-mir-25
- hsa-mir-3128
- hsa-mir-6784
- hsa-mir-12126
- hsa-mir-6859-2
- hsa-mir-2276
- hsa-mir-6863
- hsa-mir-6842
- hsa-mir-6810
- hsa-mir-151a
- hsa-mir-4758
- hsa-mir-5692c-2
- hsa-mir-12136
- hsa-mir-8075
- hsa-mir-12122
- hsa-mir-6868
- hsa-mir-7109
- hsa-mir-6132
- hsa-mir-564
- hsa-mir-3680-1
- hsa-mir-4674
- hsa-mir-3180-4
- hsa-mir-3180-3
- hsa-mir-3198-2
- hsa-mir-93
- hsa-mir-338
- hsa-mir-3179-2
- hsa-mir-4316
- hsa-mir-106b
- hsa-mir-5703
- hsa-mir-1296
- hsa-mir-3180-5
- hsa-mir-12119
- hsa-mir-6724-3
- hsa-mir-6071
- hsa-mir-4759
- hsa-mir-3648-1
- hsa-mir-6513
- hsa-mir-548h-5
- hsa-mir-3621
- hsa-mir-3913-2
- hsa-mir-1234
- hsa-mir-146b
- hsa-mir-4287
- hsa-mir-4795
- hsa-mir-3064
- hsa-mir-3158-2
- hsa-mir-6090
- hsa-mir-4667
- hsa-mir-1972-1
- hsa-mir-1207
- hsa-mir-3928
- hsa-mir-4660
- hsa-mir-1206
- hsa-mir-12118
- hsa-mir-206
- hsa-mir-3686
- hsa-mir-5047
- hsa-mir-4706
- hsa-mir-4256
- hsa-mir-3972
- hsa-mir-197
- hsa-mir-21

Level 2: binding at a promoter supported by high-throughput data (128):
- hsa-let-7i
- hsa-mir-1236
- hsa-mir-1248
- hsa-mir-1278
- hsa-mir-1285-1
- hsa-mir-1288
- hsa-mir-1307
- hsa-mir-148b
- hsa-mir-15b
- hsa-mir-16-2
- hsa-mir-186
- hsa-mir-1914
- hsa-mir-199a-2
- hsa-mir-2110
- hsa-mir-214
- hsa-mir-2277
- hsa-mir-30b
- hsa-mir-30c-1
- hsa-mir-30d
- hsa-mir-30e
- hsa-mir-3115
- hsa-mir-3121
- hsa-mir-3122
- hsa-mir-3130-2
- hsa-mir-3132
- hsa-mir-3146
- hsa-mir-3153
- hsa-mir-3158-1
- hsa-mir-3192
- hsa-mir-32
- hsa-mir-320a
- hsa-mir-320b-2
- hsa-mir-33a
- hsa-mir-3607
- hsa-mir-3611
- hsa-mir-3651
- hsa-mir-3653
- hsa-mir-3654
- hsa-mir-3655
- hsa-mir-3656
- hsa-mir-3662
- hsa-mir-3684
- hsa-mir-378j
- hsa-mir-3916
- hsa-mir-423
- hsa-mir-4295
- hsa-mir-4315-1
- hsa-mir-4315-2
- hsa-mir-4434
- hsa-mir-4438
- hsa-mir-4448
- hsa-mir-4451
- hsa-mir-4458
- hsa-mir-4511
- hsa-mir-4515
- hsa-mir-4641
- hsa-mir-4651
- hsa-mir-4673
- hsa-mir-4707
- hsa-mir-4721
- hsa-mir-4723
- hsa-mir-4727
- hsa-mir-4765
- hsa-mir-4779
- hsa-mir-4781
- hsa-mir-4797
- hsa-mir-499a
- hsa-mir-5001
- hsa-mir-5006
- hsa-mir-5009
- hsa-mir-5089
- hsa-mir-5091
- hsa-mir-5094
- hsa-mir-548ar
- hsa-mir-548bb
- hsa-mir-548d-1
- hsa-mir-548o-2
- hsa-mir-5582
- hsa-mir-562
- hsa-mir-5697
- hsa-mir-582
- hsa-mir-588
- hsa-mir-589
- hsa-mir-6125
- hsa-mir-6133
- hsa-mir-630
- hsa-mir-647
- hsa-mir-6505
- hsa-mir-6511b-1
- hsa-mir-6511b-2
- hsa-mir-6516
- hsa-mir-6733
- hsa-mir-6735
- hsa-mir-6758
- hsa-mir-6759
- hsa-mir-6766
- hsa-mir-6770-3
- hsa-mir-6780b
- hsa-mir-6781
- hsa-mir-6783
- hsa-mir-6785
- hsa-mir-6797
- hsa-mir-6802
- hsa-mir-6803
- hsa-mir-6804
- hsa-mir-6806
- hsa-mir-6812
- hsa-mir-6817
- hsa-mir-6831
- hsa-mir-6837
- hsa-mir-6840
- hsa-mir-6844
- hsa-mir-6849
- hsa-mir-6852
- hsa-mir-6853
- hsa-mir-6859-3
- hsa-mir-6862-1
- hsa-mir-6862-2
- hsa-mir-6874
- hsa-mir-6877
- hsa-mir-6878
- hsa-mir-6884
- hsa-mir-6889
- hsa-mir-762
- hsa-mir-7851
- hsa-mir-7856
- hsa-mir-939
- hsa-mir-942
